# anion channel activity (GO:0005253)

Organism: Caenorhabditis elegans
Source: WormEnrichr library GO Molecular Function GeneRIF
Set type: genes linked to the term through PubMed papers that mention both

Genes (9):
lgc-46, mpk-1, gck-3, exc-4, erm-1, clc-1, aqp-8, clh-3, mek-2
